Organism: Homo sapiens
Source: miEAA, NPInter mature

microRNAs (1):
hsa-miR-106a-3p

microRNA set: CTD-2384B11.2
